Set: Hairy tongue
Species: Homo sapiens
Database: Enrichr library Rare Diseases AutoRIF ARCHS4 Predictions
Set type: genes associated with a disease
Resource: https://amp.pharm.mssm.edu/geneshot/

Genes (200):
TYMP, MPEG1, TLR8, CH507-9B2.1, NCF2, WAS, NOD2, GMIP, NFKB2, STX11, VASP, CLCN7, ARHGAP4, TFEB, CYBB, PRKCD, PTAFR, ZC3H12A, HCK, RAPGEF1, LAPTM5, NINJ1, LSP1, MYO9B, ARHGAP45,
PLEKHM2, CYTH4, CYBA, RPS6KA1, ITGAM, LRRC25, TLR4, CAPZB, PILRA, CYTH1, PLAUR, PIK3R5, FMNL1, DOK3, EML3, ARRB2, UNC93B1, IFI30, IFNGR2, TNFRSF14, TBC1D2B, VSIR, TOM1, PARP10, ISY1-RAB43,
FURIN, TNFAIP2, HK3, CD163, SH3TC1, IL4R, LRP10, ARHGAP30, APOBR, C5AR1, IL10RA, ALOX5, BCL3, GRN, RASSF5, TAP1, ZNF710, PPP1R18, LAMP1, WDR1, SIGLEC1, NFKBIE, ADAM8, TYK2, PIK3AP1,
TGFB1, CSK, OSCAR, SLCO2B1, NUCB1, NCF1, SPI1, SIGLEC9, CHPF2, C3AR1, AQP9, CD68, LILRB1, ELF4, STK40, RXRA, CNPY3, ELL, GRK2, C1QC, NCF1B, PSAP, TLN1, STAB1, GAA,
TFE3, AOAH, GPSM3, STAT6, IRF5, AP5B1, NRROS, SIPA1, IL17RA, PLCB2, LILRB4, DOCK2, NCF1C, HLA-A, RNF19B, CEBPB, MCL1, MYO1G, PTPN6, MAP3K3, TCIRG1, CAPG, CCR5, CTSZ, FOSL2,
TLR2, ARHGEF2, PLEKHO1, SBNO2, ADCY7, LYN, CHST11, GNAI2, TTC7A, NCKAP1L, PNPLA6, SUN2, TBXAS1, EFHD2, TMEM127, CHST15, MYO1F, TRIM25, CSF2RB, IGF2R, MAN2B1, KLF13, SLC8B1, NADK, NPL,
TNFRSF1B, SHKBP1, AP5Z1, HCLS1, HLA-B, APBB1IP, EHBP1L1, SLC43A2, ARAP1, RIN3, CSF1R, RAB35, PPM1M, LGALS9, STXBP2, LILRB2, TICAM1, TMBIM1, CTSS, SLC15A3, FGR, RELB, OGFR, GAK, EHD1,
ITGAX, CCR1, CTDSP1, LCP1, RELT, RHOG, NCF4, ARHGAP27, TYROBP, MGAT1, TNIP1, EMILIN2, FERMT3, LITAF, SIRPA, FCGRT, SQOR, LILRB3, WDR81, PLEKHO2, TNFRSF1A, ZYX, NFAM1, SH3BP1, THEMIS2
